# TG(20:1(11Z)/20:4(5Z,8Z,11Z,14Z)/o-18:0)

Organism: Homo sapiens
Source: Harmonizome dataset HMDB Metabolites of Enzymes
Set type: metabolite
Association: protein-metabolite associations by manual literature curation
Measurement: association by literature curation

Genes (34):
APOA1, APOA4, APOA5, APOB, APOC3, APOE, CD36, CEL, CES1, CETP, CPT1A, CPT1B, CPT2, DGAT1, DGAT2, LIPA, LIPC, LIPE, LIPF, LIPG, LPL, MGLL, MOGAT1, MOGAT2, MOGAT3,
MTTP, P4HB, PLB1, PNLIP, PNLIPRP1, PNLIPRP2, PNPLA3, PNPLA4, SLC27A1

Link: http://www.hmdb.ca/metabolites/HMDB50679
